PDE7B
Homo sapiens, miEAA, NPInter mature

microRNAs (12):
hsa-miR-138-1-3p, hsa-miR-138-2-3p, hsa-miR-141-3p, hsa-miR-216b-5p, hsa-miR-29a-3p, hsa-miR-29b-2-5p, hsa-miR-29c-3p, hsa-miR-30b-3p, hsa-miR-30c-1-3p, hsa-miR-3156-5p, hsa-miR-767-3p, hsa-miR-940
